Factor: LEF1 (lymphoid enhancer binding factor 1) (part 3 of 3)
Species: Homo sapiens
Database: GTRD 20.06
Method: at least one ChIP-seq meta-cluster of the factor in the promoter, -1000 to +100 bp from the transcription start site

Bound genes, continued:
PEX26, PEX5L, PFDN4, PFKFB2, PFKFB3, PFKFB4, PFKM, PFN1, PFN2, PGAM5, PGAP2, PGBD2, PGBD5, PGC, PGCKA1, PGD, PGGHG, PGK1, PGLYRP1, PGM1, PGM2, PGM2L1, PGM3, PGP, PGRMC2,
PHACTR1, PHACTR2, PHACTR4, PHAF1, PHAX, PHB2, PHC2, PHETA1, PHF12, PHF13, PHF19, PHF20L1, PHF21A, PHF21B, PHF23, PHF3, PHF5A, PHF6, PHF7, PHIP, PHKG2, PHLDA1, PHLDA3, PHLDB1, PHLDB2,
PHLPP1, PHLPP2, PHOSPHO1, PHOSPHO2, PHPT1, PHTF1, PHTF2, PHYH, PHYHIP, PI4K2A, PI4KA, PIAS1, PIAS2, PIAS3, PIAS4, PICALM, PIDD1, PIERCE1, PIF1, PIGF, PIGG, PIGN, PIGO, PIGO-AS1, PIGP,
PIGS, PIGU, PIGW, PIGX, PIH1D1, PIH1D2, PIK3AP1, PIK3C2B, PIK3C3, PIK3CA, PIK3CA-DT, PIK3CB, PIK3IP1, PIK3R1, PIK3R2, PIK3R3, PIK3R4, PIM1, PIMREG, PIN1, PIN1-DT, PINX1, PIP4K2B, PIP4K2C, PIP4P1,
PIPOX, PISD, PITHD1, PITPNA, PITPNA-AS1, PITPNB, PITPNC1, PITPNM1, PITPNM2, PITRM1, PITX1, PIWIL4, PJVK, PKD1, PKD1-AS1, PKD1P6, PKD2, PKDCC, PKIA, PKM, PKMYT1, PKN2, PKN3, PKNOX1, PKP2,
PKP3, PKP4, PLA2G6, PLAC8, PLAC9, PLAG1, PLAGL2, PLBD1, PLBD1-AS1, PLBD2, PLCB3, PLCB4, PLCD1, PLCD3, PLCG1, PLCH2, PLCL1, PLCL2, PLCXD1, PLCXD2, PLD1, PLD2, PLD3, PLD6, PLEC,
PLEKHA1, PLEKHA5, PLEKHA8, PLEKHF2, PLEKHG1, PLEKHG2, PLEKHG3, PLEKHG5, PLEKHJ1, PLEKHM2, PLEKHN1, PLEKHO1, PLEKHO2, PLGRKT, PLIN3, PLK1, PLK2, PLK4, PLOD1, PLOD2, PLPBP, PLPP3, PLPP5, PLPP6, PLPPR2,
PLPPR3, PLS1, PLSCR2, PLSCR3, PLSCR4, PLXNB2, PMAIP1, PMEL, PMEPA1, PML, PMM1, PMP22, PMS1, PMS2, PMS2P3, PMS2P4, PNKD, PNMT, PNO1, PNP, PNPLA3, PNPLA6, PNPLA7, PNPLA8, PNPO,
PNRC2, POC1A, POC5, PODXL, PODXL2, POFUT1, POFUT2, POFUT3, POFUT4, POGZ, POLA2, POLD1, POLD2, POLD3, POLD4, POLDIP2, POLE, POLE2, POLH, POLI, POLM, POLN, POLQ, POLR1B, POLR1E,
POLR1G, POLR2E, POLR2F, POLR2F-AS1, POLR2G, POLR2H, POLR2I, POLR2J3-UPK3BL2, POLR2J4, POLR2K, POLR2L, POLR2M, POLR3C, POLR3D, POLR3E, POLR3F, POLR3K, POM121C, POMGNT1, POMGNT2, POMK, POMP, POMT2, POMZP3, PON2,
POP7, POPDC3, POR, PORCN, PORCN-DT, POU2F1, POU2F2, POU3F1, POU3F2, PPA1, PPAN, PPAN-P2RY11, PPARD, PPAT, PPCDC, PPDPF, PPFIA1, PPFIA3, PPFIA4, PPFIBP1, PPFIBP2, PPIA, PPIB, PPID, PPIE,
PPIG, PPIH, PPIL3, PPIL4, PPIL6, PPL, PPM1A, PPM1F, PPM1G, PPM1H, PPM1J, PPM1K, PPM1K-DT, PPM1M, PPM1N, PPOX, PPP1CA, PPP1CB, PPP1CC, PPP1R10, PPP1R12B, PPP1R12C, PPP1R13B, PPP1R13B-DT, PPP1R13L,
PPP1R14C, PPP1R15A, PPP1R15B, PPP1R16A, PPP1R16B, PPP1R18, PPP1R21, PPP1R26, PPP1R37, PPP1R3B, PPP1R3D, PPP1R3E, PPP1R7, PPP1R8, PPP2CA, PPP2CB, PPP2R1A, PPP2R2A, PPP2R3A, PPP2R3B, PPP2R3C, PPP2R5A, PPP2R5B, PPP2R5C, PPP2R5D,
PPP3CA, PPP3CA-DT, PPP3CC, PPP3R1, PPP4R1, PPP4R3A, PPP4R3B, PPP4R3B-DT, PPP5C, PPP5D1P, PPP6R1, PPP6R2, PPTC7, PRADC1, PRAME, PRAME-AS, PRDM10, PRDM11, PRDM2, PRDM4, PRDM5, PRDM6-AS1, PRDX1, PRDX2, PRDX5,
PREB, PRELID1, PRELID2, PRELID3A, PRELID3B, PREPL, PREX1, PRICKLE1, PRIM1, PRIM2, PRIMPOL, PRKAA2, PRKAB2, PRKACA, PRKAG1, PRKAG2, PRKAR1A, PRKAR2A, PRKAR2A-AS1, PRKAR2B, PRKCD, PRKCE, PRKCG, PRKCH, PRKCI,
PRKCZ, PRKCZ-DT, PRKD1, PRKDC, PRKN, PRKRA, PRKRIP1, PRMT1, PRMT2, PRMT3, PRMT5, PRNP, PROCA1, PRODHLP, PROK2, PROKR1, PROM1, PRORP, PROS1, PROSER1, PROSER2, PROSER2-AS1, PROSER3, PROX1, PROX1-AS1,
PRPF18, PRPF3, PRPF31, PRPF38B, PRPF39, PRPF39-DT, PRPF40A, PRPF40B, PRPF6, PRPF8, PRR13, PRR5, PRRC2A, PRRC2C, PRRG2, PRRT2, PRSS16, PRSS22, PRSS27, PRSS36, PRTG, PRUNE1, PRXL2B, PRXL2C, PSAP,
PSAT1, PSD3, PSD3-AS1, PSEN2, PSENEN, PSIP1, PSKH1, PSMA2, PSMA3, PSMA6, PSMB1, PSMB10, PSMB3, PSMB5, PSMB7, PSMC3, PSMC3IP, PSMC4, PSMC6, PSMD1, PSMD12, PSMD2, PSMD2P1, PSMD3, PSMD4,
PSMD5, PSMD6, PSMD7, PSMD7-DT, PSMD8, PSME3, PSME3IP1, PSMF1, PSMG2, PSPC1, PSPH, PSRC1, PSTK, PTAFR, PTAR1, PTBP1, PTBP2, PTBP3, PTCH1, PTCH2, PTDSS1, PTDSS2, PTEN, PTENP1, PTENP1-AS,
PTER, PTGDR, PTGES, PTGES2, PTGES2-DT, PTGES3, PTGFR, PTGFRN, PTGR1, PTHLH, PTK2B, PTK7, PTMA, PTMS, PTOV1, PTOV1-AS1, PTP4A1, PTP4A2, PTPA, PTPN1, PTPN11, PTPN12, PTPN13, PTPN14, PTPN18,
PTPN21, PTPN23, PTPN6, PTPN9, PTPRA, PTPRD, PTPRD-AS1, PTPRD-DT, PTPRG, PTPRH, PTPRK, PTPRN2, PTPRS, PTPRZ1, PTRH2, PTRHD1, PTTG1, PUDP, PUF60, PUM1, PUM2, PUM3, PURA, PURB, PURG,
PUS7, PUS7L, PUSL1, PVR, PVT1, PWP1, PWWP2A, PWWP3A, PXDC1, PXK, PXMP2, PXMP4, PXT1, PXYLP1, PYCR1, PYCR2, PYCR3, PYGO1, PYM1, QARS1, QKI, QPCTL, QRICH1, QSER1, QSOX1,
QTGAL, QTMAN, R3HDM1, R3HDM2, R3HDM2-DT, RAB10, RAB11A, RAB11B, RAB11B-AS1, RAB11FIP1, RAB11FIP2, RAB11FIP4, RAB12, RAB14, RAB18, RAB1A, RAB1B, RAB21, RAB22A, RAB24, RAB25, RAB27B, RAB28, RAB2A, RAB31,
RAB32, RAB34, RAB35, RAB35-AS1, RAB39A, RAB3A, RAB3D, RAB3GAP2, RAB3IP, RAB3IP-DT, RAB40B, RAB43, RAB4A, RAB4A-AS1, RAB4B, RAB5A, RAB5B, RAB5C, RAB5IF, RAB6A, RAB6B, RAB7A, RAB8A, RAB8B, RAB9A,
RABAC1, RABEP2, RABEPK, RABGAP1, RABGAP1L, RABGAP1L-DT, RABGEF1, RABGGTB, RABIF, RABL2B, RABL6, RAC1, RACGAP1, RAD1, RAD23A, RAD23B, RAD50, RAD51AP1, RAD51B, RAD51C, RAD51D, RAD52, RAD54B, RAD54L, RAD9A,
RADIL, RAE1, RAET1K, RAF1, RAI1, RAI14, RALA, RALB, RALBP1, RALGAPB, RALGDS, RALY, RAMP2, RAMP2-AS1, RAN, RANBP10, RANBP2, RANBP3, RANBP3-DT, RANBP9, RANGAP1, RAP1A, RAP1B, RAP1GAP, RAP1GDS1,
RAP2B, RAPGEF1, RARA, RARB, RARG, RARS2, RASA1, RASAL1, RASAL2-AS1, RASD2, RASEF, RASIP1, RASL11A, RASL11B, RASSF1, RASSF1-AS1, RASSF5, RAVER1, RB1, RB1-DT, RB1CC1, RBAK, RBAK-RBAKDN, RBBP4, RBBP5,
RBBP6, RBBP8, RBBP9, RBFOX2, RBL1, RBL2, RBM12B, RBM12B-DT, RBM15, RBM15-AS1, RBM15B, RBM17, RBM20, RBM22, RBM23, RBM24, RBM25, RBM26, RBM26-AS1, RBM27, RBM27-POU4F3, RBM28, RBM33, RBM33-DT, RBM38,
RBM39, RBM4, RBM42, RBM45, RBM48, RBM4B, RBM6, RBM7, RBM8A, RBMS1, RBPJ, RBPMS2, RBSN, RBX1, RC3H1-DT, RCAN1, RCBTB1, RCBTB2, RCC1, RCC2, RCCD1, RCHY1, RCL1, RCN1, RCN2,
RCN3, RCOR1, RCOR3, RDH10-AS1, RDH13, RDH14, RDM1P5, RDX, RECK, RECQL, RECQL4, RECQL5, REEP2, REEP4, REEP5, REEP6, REL, REL-DT, RELA, RELB, RELCH, RELL1, RELT, REPIN1, RER1,
RERE, RESF1, REST, RETREG3, REV1, REV3L, REXO1, REXO4, REXO5, RF02164, RFC2, RFESD, RFFL, RFK, RFNG, RFT1, RFWD3, RFX1, RFX2, RFX3, RFX5, RFX5-AS1, RFX7, RFXANK, RFXAP,
RGCC, RGL1, RGMA, RGMB, RGMB-AS1, RGP1, RGS14, RGS16, RGS2, RGS20, RGS5, RGS6, RGS7, RGS9, RHBDD2, RHBDF2, RHEB, RHEBL1, RHOA, RHOB, RHOBTB2, RHOBTB3, RHOC, RHOF, RHOG,
RHOT1, RHOT2, RHPN2, RIBC1, RIBC2, RIC1, RIC3, RIC3-DT, RIC8A, RIC8B, RICTOR, RIIAD1, RILP, RILPL1, RIMKLA, RIMKLB, RIMOC1, RIMS1, RIMS3, RING1, RINT1, RIOX1, RIOX2, RIPK2, RIPK4,
RIPOR2, RITA1, RMC1, RMDN1, RMDN2, RMDN3, RMND1, RMND5B, RMP64, RMRP, RMST, RN7SK, RN7SKP114, RN7SKP122, RN7SKP175, RN7SKP91, RN7SL1, RN7SL371P, RN7SL521P, RN7SL525P, RN7SL672P, RNA5SP155, RNA5SP21, RNA5SP283, RNA5SP324,
RNASE11, RNASE4, RNASEH1, RNASEH1-DT, RNASEH2C, RNASEK, RNASEK-C17orf49, RND1, RNF103, RNF103-CHMP3, RNF114, RNF115, RNF122, RNF123, RNF126, RNF13, RNF130, RNF138, RNF139-DT, RNF14, RNF152, RNF166, RNF167, RNF168, RNF170,
RNF180, RNF181, RNF187, RNF19A, RNF19B, RNF2, RNF207, RNF213, RNF214, RNF215, RNF216, RNF220, RNF227, RNF24, RNF43, RNF44, RNF6, RNF7, RNFT2, RNGTT, RNMT, RNPEP, RNPEPL1, RNU1-19P, RNU12,
RNU2-37P, RNU2-63P, RNU2-6P, RNU4-83P, RNU4-92P, RNU5A-1, RNU5B-1, RNU5E-6P, RNU6-1, RNU6-1160P, RNU6-1276P, RNU6-169P, RNU6-2, RNU6-218P, RNU6-270P, RNU6-397P, RNU6-818P, RNU6-92P, RNU6-951P, RNU6ATAC32P, RNU7-27P, RNVU1-15, RNVU1-19, RNVU1-2, RNVU1-26,
RNY3P11, RO60, ROBO3, ROM1, ROMO1, ROPN1L, ROR1, RORA, RP2, RP9, RP9P, RPA2, RPE, RPF1, RPGRIP1L, RPIA, RPL10A, RPL11, RPL12, RPL12P25, RPL13, RPL13A, RPL13P5, RPL15, RPL17P41,
RPL18, RPL19, RPL21, RPL21P112, RPL21P122, RPL22, RPL22L1, RPL23, RPL23A, RPL23AP18, RPL23AP79, RPL23AP82, RPL24, RPL26P33, RPL27A, RPL28, RPL29, RPL3, RPL32, RPL32P3, RPL34, RPL34-DT, RPL35, RPL35A, RPL36,
RPL36A, RPL36A-HNRNPH2, RPL36P10, RPL37, RPL38, RPL39L, RPL6, RPL7L1, RPL8, RPN2, RPP14, RPP21, RPP25, RPP40, RPPH1, RPRD1A, RPRD2, RPRM, RPS12, RPS14, RPS15, RPS16, RPS17, RPS17P6, RPS19,
RPS2, RPS23, RPS25, RPS26, RPS27, RPS27L, RPS29, RPS2P36, RPS3, RPS3P5, RPS5, RPS6KA2, RPS6KA3, RPS6KA4, RPS6KB2, RPS6KC1, RPS6P17, RPS7, RPS7P3, RPS8, RPSA, RPSAP31, RPUSD1, RPUSD4, RRAGC,
RRAGC-DT, RRBP1, RRM2, RRP1, RRP15, RRP1B, RRP8, RRP9, RRS1, RRS1-DT, RSAD1, RSAD2, RSBN1, RSBN1L, RSL1D1, RSPH1, RSPH1-DT, RSPH3, RSPRY1, RSRC1, RSRC2, RSRP1, RSU1, RTEL1, RTEL1-TNFRSF6B,
RTKN, RTL10, RTN1, RTN2, RTN3, RTN4R, RTN4RL1, RTN4RL2, RTRAF, RTTN, RUBCN, RUBCNL, RUFY1, RUFY2, RUMY1, RUNDC3A, RUNDC3B, RUNX1T1, RUSC2, RUVBL1-AS1, RWDD1, RWDD2A, RWDD3, RWDD3-DT, RWDD4,
RYK, S100A10, S100A11, S100A16, S100A2, S100A9, S100PBP, S100Z, S1PR2, SAC3D1, SACK1A, SACK1D, SACK1G, SACK1H, SACM1L, SACS, SAE1, SAFB, SAFB2, SALL1, SALL2, SALL4, SAMD10, SAMD11, SAMD13,
SAMD4A, SAMD4B, SAMD5, SAMHD1, SAMM50, SAMSN1-AS1, SANBR, SAP30, SAP30-DT, SAP30BP, SAPCD2, SAR1A, SAR1B, SARAF, SARNP, SARS2, SART1, SART3, SASH1, SAT1, SAT1-DT, SAT2, SATB1, SAXO2, SAXO5,
SAXO6, SBDS, SBDSP1, SBF1, SBF2, SBF2-AS1, SBNO2, SC5D, SCAANT1, SCAF1, SCAF11, SCAF4, SCAF8, SCAMP3, SCAMP4, SCAMP5, SCAND1, SCAND3, SCAP, SCAPER, SCARB1, SCARNA17, SCARNA2, SCD, SCFD2,
SCIN, SCLY, SCMH1-DT, SCML1, SCN2A, SCN4B, SCN5A, SCN9A, SCNN1G, SCO1, SCPEP1, SCRIB, SCRN1, SCRN3, SCUBE1, SCUBE2, SCYL1, SDAD1P1, SDC4, SDCBP, SDCBP2-AS1, SDCCAG8, SDE2, SDF2L1, SDF4,
SDHA, SDHAP1, SDHB, SDHD, SDK1, SDR16C6P, SDSL, SEC14L1, SEC14L2, SEC14L4, SEC14L5, SEC22A, SEC22B, SEC22C, SEC24A, SEC24B, SEC24B-AS1, SEC24C, SEC31A, SEC61A1, SEC61A2, SEC61B, SECISBP2, SECISBP2L, SEH1L,
SEL1L, SELENOF, SELENOI, SELENOM, SELENOO, SELENOS, SELENOV, SELENOW, SEMA3C, SEMA3F, SEMA4B, SEMA4C, SEMA4F, SEMA6C, SEMA6D, SEMA7A, SENP2, SENP5, SENP8, SEPHS1, SEPSECS, SEPTIN10, SEPTIN11, SEPTIN2, SEPTIN4,
SEPTIN5, SEPTIN7, SEPTIN7-DT, SEPTIN7P13, SEPTIN9, SERBP1, SERGEF, SERINC2, SERP1, SERPINB1, SERPINB5, SERPINB8, SERPING1, SERTAD2, SERTAD3, SERTAD3-AS1, SESN1, SESN2, SESN3, SET, SETBP1, SETBP1-DT, SETD1A, SETD2, SETD3,
SETD5, SETD6, SETD9, SETDB2, SETMAR, SETX, SEZ6, SF1, SF3A1, SF3A2, SF3B2, SF3B4, SF3B5, SF3B6, SFI1, SFMBT1, SFN, SFPQ, SFR1, SFRP1, SFSWAP, SFT2D2, SFXN1, SFXN4, SFXN5,
SGCB, SGK1, SGK3, SGMS1, SGMS2, SGO2, SGPL1, SGSM1, SGSM3, SGTA, SGTB, SH2B1, SH2B3, SH2D3A, SH2D5, SH2D6, SH3BGRL2, SH3BGRL3, SH3BP1, SH3BP2, SH3BP5, SH3GL1, SH3GL2, SH3GL3, SH3GLB2,
SH3PXD2A-AS1, SH3RF1, SH3RF2, SH3TC2, SH3TC2-DT, SH3YL1, SHARPIN, SHBG, SHC1, SHISA2, SHISA4, SHISA5, SHISAL2B, SHLD3, SHMT1, SHMT2, SHOC2, SHOX2, SHPK, SHROOM2, SIAH1, SIDT2, SIGMAR1, SIK2, SIK3,
SIL1, SIN3A, SIN3B, SINHCAF, SIPA1, SIPA1L1, SIRAL1, SIRAL2, SIRPA, SIRT1, SIRT6, SIT1, SIX1, SIX5, SKA3, SKAP2, SKI, SKIC2, SKIC8, SKIDA1, SKIL, SKP1, SKP2, SLAIN2, SLBP,
SLC10A3, SLC11A2, SLC12A2, SLC12A2-DT, SLC12A6, SLC12A8, SLC12A9, SLC12A9-AS1, SLC13A3, SLC16A1, SLC16A14, SLC16A5, SLC16A6, SLC16A7, SLC18A3, SLC19A1, SLC1A5, SLC1A6, SLC20A1, SLC20A2, SLC22A15, SLC22A31, SLC22A4, SLC23A2, SLC24A1,
SLC25A1, SLC25A10, SLC25A11, SLC25A12, SLC25A13, SLC25A16, SLC25A17, SLC25A20, SLC25A24, SLC25A25, SLC25A28, SLC25A29, SLC25A30, SLC25A32, SLC25A33, SLC25A35, SLC25A36, SLC25A37, SLC25A39, SLC25A40, SLC25A42, SLC25A44, SLC25A6, SLC26A2, SLC26A4,
SLC26A6, SLC27A1, SLC27A2, SLC27A4, SLC27A5, SLC28A2-AS1, SLC29A3, SLC2A1, SLC2A1-DT, SLC2A10, SLC2A13, SLC2A8, SLC2A9, SLC30A1, SLC30A5, SLC31A1, SLC31A2, SLC33A1, SLC33A2, SLC35A3, SLC35A4, SLC35A5, SLC35B1, SLC35B2, SLC35C1,
SLC35D1, SLC35D2, SLC35D4, SLC35E1, SLC35E2B, SLC35E3, SLC35F2, SLC35F5, SLC35F6, SLC35H1, SLC36A1, SLC36A4, SLC37A4, SLC38A1, SLC38A10, SLC38A12, SLC38A4-AS1, SLC38A9, SLC39A1, SLC39A11, SLC39A13, SLC39A14, SLC39A3, SLC39A4, SLC39A6,
SLC3A2, SLC40A1, SLC41A1, SLC41A2, SLC41A3, SLC41A3-AS1, SLC43A2, SLC43A3, SLC44A2, SLC44A3, SLC44A3-AS1, SLC45A4, SLC46A3, SLC48A1, SLC49A4, SLC4A1AP, SLC4A2, SLC4A3, SLC4A7, SLC4A8, SLC50A1, SLC52A2, SLC5A3, SLC5A4-AS1, SLC5A6,
SLC60A2-DT, SLC66A1, SLC66A2, SLC67A1, SLC68A1, SLC6A19, SLC6A4, SLC6A6, SLC71A1, SLC71A2, SLC7A1, SLC7A11, SLC7A5, SLC7A5P1, SLC7A7, SLC8A1, SLC8A2, SLC8B1, SLC9A3-OT1, SLC9A5, SLC9B2, SLC9D1, SLCO1A2, SLCO2A1, SLCO3A1,
SLEAR, SLFN12, SLIT3, SLK, SLMAP, SLU7, SLX4, SLX4IP, SLX9, SMAD1, SMAD2, SMAD3, SMAD6, SMAD7, SMAP1, SMARCA2, SMARCA4, SMARCC1, SMARCC2, SMARCD2, SMARCD3, SMC1A, SMC2, SMCHD1, SMDT1,
SMG1, SMG1P3, SMG5, SMG6, SMG7, SMG7-AS1, SMIM1, SMIM12, SMIM19, SMIM2-AS1, SMIM20, SMIM29, SMIM7, SMKR1, SMOX, SMPD1, SMPD2, SMPD3, SMPD4, SMPD4BP, SMS, SMTNL2, SMU1, SMUG1, SMURF2,
SMYD2, SMYD5, SNAI1, SNAI2, SNAI3-AS1, SNAP23, SNAP25-AS1, SNAP29, SNAP91, SNAPC1, SNAPC2, SNAPC3, SNAPC4, SNAPC5, SNCAIP-AS3, SND1, SNED1, SNHG10, SNHG11, SNHG12, SNHG17, SNHG19, SNHG26, SNHG29, SNHG3,
SNHG31, SNHG32, SNHG4, SNHG5, SNHG7, SNHG8, SNN, SNORA13, SNORA16A, SNORA21, SNORA24, SNORA26, SNORA48, SNORA57, SNORA73A, SNORA78, SNORD101, SNORD12C, SNORD13, SNORD15A, SNORD3J, SNORD42B, SNORD43, SNORD45C, SNORD46,
SNORD48, SNORD55, SNORD60, SNORD84, SNRNP25, SNRNP40, SNRNP48, SNRNP70, SNRPA, SNRPA1, SNRPA1-DT, SNRPB, SNRPC, SNRPD1, SNRPD2, SNRPD3, SNRPE, SNRPG, SNRPN, SNTA1, SNTB2, SNUPN, SNW1, SNX1, SNX11,
SNX12, SNX15, SNX16, SNX17, SNX18, SNX19, SNX2, SNX24, SNX25, SNX29, SNX30, SNX30-DT, SNX32, SNX6, SNX7, SNX8, SOCS1, SOCS2, SOCS5, SOCS7, SOD1, SOD2, SON, SORBS1, SORCS2,
SORD, SORT1, SOS1, SOS2, SOWAHC, SOX12, SOX14, SOX2-OT, SOX6, SOX7, SP1, SP2, SP3, SP4, SP5, SP6, SP7, SP8, SP9, SPACA6, SPACA9, SPAG1, SPAG16, SPAG4, SPAG5,
SPAG7, SPAG9, SPAST, SPATA1, SPATA13, SPATA20, SPATA2L, SPATA6, SPC24, SPC25, SPCS1, SPCS2, SPCS3, SPCS3-AS1, SPECC1, SPECC1-DT, SPECC1L, SPECC1L-ADORA2A, SPEG, SPEN, SPG11, SPG21, SPHK2, SPIDR, SPIN1,
SPIN2B, SPINDOC, SPINK4, SPINT2, SPMIP5, SPMIP8, SPNS1, SPNS2, SPOP, SPOPL, SPOUT1, SPPL2A, SPPL3, SPRED1, SPRED2, SPRING1, SPRTN, SPRY1, SPRYD3, SPSB1, SPSB3, SPTAN1, SPTBN1, SPTBN4, SPTLC1,
SPTLC2, SQLE, SQLE-DT, SQSTM1, SRBD1, SRCAP, SRCAP-AS1, SRD5A1, SRD5A3, SRD5A3-AS1, SREBF1, SREBF2, SREK1, SRGAP1, SRGAP2, SRGAP2B, SRM, SRP54, SRP9, SRPK1, SRPRA, SRR, SRRD, SRRM1, SRRM2,
SRRM2-AS1, SRRM3, SRRM5, SRSF1, SRSF10, SRSF11, SRSF2, SRSF3, SRSF4, SRSF5, SRSF6, SRSF7, SRSF9, SS18L2, SSB, SSBP1, SSBP2, SSBP3, SSBP4, SSH2, SSH3, SSNA1, SSR1, SSR2, SSR4,
SSTR2, SSU72, SSU72-AS1, SSX2IP, ST13, ST20, ST20-MTHFS, ST3GAL1, ST3GAL2, ST3GAL3, ST3GAL5, ST6GALNAC3, ST6GALNAC4, ST7-OT4, ST7L, ST8SIA2, STAC, STAG1, STAG1-DT, STAG3, STAG3L5P, STAP2, STARD10, STARD3, STARD5,
STARD9, STAT1, STAT2, STAT3, STAT5B, STAT6, STAU1, STIM2, STIM2-AS1, STIMATE, STIMATE-MUSTN1, STIP1, STK11, STK17A, STK17B, STK25, STK3, STK32C, STK35, STK38, STK38L, STK4, STK40, STKLD1, STMN1,
STMN3, STN1, STOM, STOML1, STON2, STOX1, STPG1, STRA6, STRADA, STRADB, STRBP, STRIP2, STRN, STRN3, STT3A, STT3A-AS1, STT3B, STUB1, STUB1-DT, STX10, STX11, STX12, STX17, STX18, STX18-AS1,
STX2, STX3, STX4, STX5-DT, STXBP1, STXBP2, SUCLG1, SUCLG2-DT, SUCO, SUGCT, SUGP1, SUGT1, SUGT1-DT, SUGT1P1, SUGT1P4-STRA6LP, SUGT1P4-STRA6LP-CCDC180, SULF2, SULT1A1, SULT2B1, SUMO1, SUMO2, SUMO3, SUN1, SUN2, SUPT20H,
SUPT3H, SUPT4H1, SUPT5H, SUPT7L, SUPV3L1, SURF1, SURF2, SURF4, SURF6, SUSD6, SUV39H1, SUV39H2, SUZ12, SVBP, SVEP1, SWAP70, SWI5, SWSAP1, SWT1, SYAP1, SYCE2, SYCE3, SYCP2, SYCP2L, SYDE2,
SYMPK, SYNCRIP, SYNE1, SYNGAP1, SYNGR1, SYNGR3, SYNGR4, SYNJ1, SYNJ2, SYNM, SYNPO2, SYNRG, SYPL1, SYS1, SYS1-DBNDD2, SYT11, SYT7, SYT8, SYT9, SYVN1, SZRD1, TAB1, TACC1, TACC2, TADA2A,
TADA2B, TADA3, TAF12, TAF13, TAF15, TAF1A, TAF1A-AS1, TAF1B, TAF1C, TAF1D, TAF5L, TAF6, TAF6L, TAF8, TAFA4, TAFA5, TAGAP-AS1, TALDO1, TANC1, TANGO2, TANGO6, TAOK1, TAOK2, TAOK3, TAP2,
TARS1, TAS1R1, TASOR, TASOR2, TAT-AS1, TATDN2, TAX1BP1-AS1, TAX1BP3, TBC1D1, TBC1D10A, TBC1D10B, TBC1D13, TBC1D14, TBC1D15, TBC1D17, TBC1D2, TBC1D20, TBC1D23, TBC1D24, TBC1D25, TBC1D31, TBC1D5, TBC1D8, TBC1D8-AS1, TBC1D9,
TBC1D9B, TBCB, TBCCD1, TBCD, TBCEL, TBK1, TBL1X, TBL1XR1, TBL2, TBL3, TBP, TBX3, TBXT, TC2N, TCAF1, TCAIM, TCEA1, TCEA2, TCEANC, TCEANC2, TCF12, TCF19, TCF25, TCF3, TCF4,
TCF7, TCF7L1, TCF7L2, TCFL5, TCIRG1, TCOF1, TCP11L2, TCTA, TCTN1, TCTN3, TDG, TDP1, TDRD5, TDRD7, TDRG1, TDRP, TEAD1, TEAD3, TECPR1, TECPR2, TECR, TEDC1, TEDC2, TEF, TELO2,
TENM3, TENT4A, TENT4B, TENT5C, TENT5C-DT, TEPSIN, TERF1, TERF2, TES, TESK2, TESMIN, TET2, TEX10, TEX12, TEX14, TEX26, TEX26-AS1, TEX261, TEX264, TEX30, TEX38, TEX9, TF, TFAM, TFAP2A,
TFAP2C, TFB1M, TFDP1, TFF1, TFG, TFPT, TFR2, TFRC, TGDS, TGFA, TGFB1, TGFBR1, TGFBRAP1, TGIF1, TGILR, TGM2, TGOLN2, TGS1, THAP1, THAP12, THAP3, THAP5, THAP6, THAP7, THAP7-AS1,
THAP8, THAP9, THAP9-AS1, THBS3, THBS3-AS1, THBS4, THEM4, THEM6, THOC5, THOC7, THOP1, THPO, THRA, THRAP3, THSD1, THSD4, THUMPD1, THUMPD2, THUMPD3-AS1, TIAL1, TICRR, TIGAR, TIGD1, TIGD2, TIGD3,
TIGD5, TIGD6, TIMELESS, TIMM10, TIMM13, TIMM17A, TIMM21, TIMM22, TIMM29, TIMM44, TIMM50, TIMM8B, TIMMDC1, TIMP1, TIMP4, TINAGL1, TIPARP, TIPE1, TIPIN, TIPRL, TIRAP, TJAP1, TJP1, TJP2, TJP3,
TK1, TK2, TKFC, TKT, TLCD1, TLCD3B, TLCD4, TLCD4-RWDD3, TLCD5, TLE1, TLE1-DT, TLE2, TLE3, TLE4, TLE6, TLK2, TLN1, TLR5, TM2D2, TM4SF19-AS1, TM7SF2, TM9SF2, TM9SF3, TM9SF4, TMBIM1,
TMBIM6, TMC5, TMC6, TMCC1, TMCC1-DT, TMCC2, TMCO1, TMCO4, TMCO6, TMED1, TMED10, TMED7, TMED7-TICAM2, TMEM102, TMEM106B, TMEM106C, TMEM109-DT, TMEM11, TMEM11-DT, TMEM115, TMEM116, TMEM117, TMEM120A, TMEM120B, TMEM121,
TMEM123, TMEM123-DT, TMEM126A, TMEM126B, TMEM127, TMEM128, TMEM131, TMEM132B, TMEM135, TMEM138, TMEM141, TMEM143, TMEM145, TMEM147, TMEM147-AS1, TMEM14B, TMEM14B-DT, TMEM14C, TMEM150A, TMEM156, TMEM160, TMEM161B, TMEM161B-DT, TMEM165, TMEM167A,
TMEM168, TMEM170A, TMEM170B, TMEM175, TMEM179, TMEM18, TMEM18-DT, TMEM183A, TMEM184A, TMEM184B, TMEM184C, TMEM185B, TMEM186, TMEM198, TMEM198B, TMEM200B, TMEM201, TMEM203, TMEM205, TMEM208, TMEM209, TMEM219, TMEM223, TMEM229A, TMEM234,
TMEM237, TMEM242, TMEM248, TMEM250, TMEM256, TMEM258, TMEM259, TMEM263, TMEM263-DT, TMEM266, TMEM30A-DT, TMEM33, TMEM35B, TMEM38A, TMEM38B, TMEM39B, TMEM41A, TMEM41B, TMEM43, TMEM44, TMEM50B, TMEM51, TMEM51-AS1, TMEM52, TMEM53,
TMEM59, TMEM60, TMEM65, TMEM68, TMEM70, TMEM74, TMEM79, TMEM80, TMEM86A, TMEM87A, TMEM87B, TMEM91, TMEM94, TMEM97, TMEM98, TMPO, TMPO-AS1, TMPOP2, TMPPE, TMPRSS11F, TMPRSS4, TMSB15B, TMTC3, TMTC4, TMUB2,
TMX2, TMX2-CTNND1, TMX3, TNC, TNFAIP1, TNFAIP3, TNFAIP8, TNFRSF10A, TNFRSF10A-DT, TNFRSF19, TNFRSF21, TNIK, TNIP1, TNIP2, TNK1, TNK2, TNKS, TNPO1, TNPO2, TNRC18, TNRC6C, TNS1, TNS4, TOB1, TOB1-AS1,
TOB2, TOGARAM1, TOLLIP, TOLLIP-DT, TOM1L2, TOMM20, TOMM22, TOMM34, TOMM7, TOMM70, TONSL, TOP1, TOP1MT, TOP2A, TOP2B, TOP6BL, TOR1A, TOR1AIP1, TOR1B, TOR3A, TOX2, TP53, TP53BP2, TP53I3, TP53INP1,
TP53INP2, TP53RK, TP53TG5, TPCN2, TPD52, TPGS2, TPK1, TPM1, TPM3, TPM3P9, TPM4, TPMT, TPP2, TPR, TPRA1, TPRG1L, TPRKB, TPRN, TPST2, TPT1, TRA2B, TRABD, TRABD-AS1, TRADD, TRAF3IP2-AS1,
TRAF7, TRAFD1, TRAIP, TRAK1, TRAK2, TRAM1, TRAM2, TRAM2-AS1, TRAP1, TRAPPC1, TRAPPC11, TRAPPC12, TRAPPC13, TRAPPC2B, TRAPPC2L, TRAPPC3, TRAPPC4, TRAPPC8, TRAPPC9, TRBJ2-3, TRBJ2-4, TRBJ2-5, TRBJ2-6, TRBJ2-7, TRDMT1,
TRERF1, TREX1, TRIAP1, TRIB1, TRIM11, TRIM17, TRIM23, TRIM24, TRIM28, TRIM3, TRIM32, TRIM33, TRIM35, TRIM36, TRIM37, TRIM41, TRIM45, TRIM52, TRIM56, TRIM59, TRIM59-IFT80, TRIM6, TRIM6-TRIM34, TRIM62, TRIM65,
TRIM68, TRIM69, TRIOBP, TRIP10, TRIP11, TRIP13, TRIP4, TRIQK, TRIR, TRMT1, TRMT112, TRMT1L, TRMT9B, TRNAU1AP, TRNP1, TROAP, TRPC1, TRPC2, TRPC3, TRPM3, TRPM4, TRPM7, TRPS1, TRPT1, TRRAP,
TRUB1, TSACC, TSC1, TSC2, TSC22D1, TSC22D1-AS1, TSC22D2, TSC22D4, TSEN15, TSEN2, TSEN34, TSGA10, TSLIG1, TSLIG3B, TSN, TSNARE1, TSNAX, TSNAX-DISC1, TSNAX-DT, TSNAXIP1, TSPAN1, TSPAN10, TSPAN12, TSPAN13, TSPAN14,
TSPAN15, TSPAN17, TSPAN3, TSPAN33, TSPAN4, TSPAN5, TSPAN9, TSPYL2, TSR3, TSSC4, TSSK3, TSTD1, TSTD2, TSTD3, TTBK2, TTC12, TTC12-DT, TTC13, TTC17, TTC19, TTC21B, TTC23, TTC23L, TTC23L-AS1, TTC24,
TTC27, TTC28, TTC28-AS1, TTC3, TTC38, TTC39B, TTC4, TTC41P, TTC7A, TTC7B-AS1, TTC9C, TTF1, TTI2, TTK, TTLL1, TTLL12, TTLL13, TTLL3, TTLL4, TTLL6, TTLL7, TTLL9, TTYH2, TUBA1B, TUBA1C,
TUBA4A, TUBB, TUBB3, TUBB8, TUBG1, TUBGCP2, TUBGCP4, TUFM, TUFT1, TUSC2, TUSC3, TUT4, TUT7, TVP23B, TWF1, TWSG1, TWSG1-DT, TXLNA, TXLNG, TXNDC11, TXNDC15, TXNDC16, TXNDC5, TXNDC9, TXNIP,
TXNRD1, TXNRD2, TYMP, TYRO3, TYSND1, TYW1, TYW1B, U2AF1L4, U2AF2, U2SURP, U2SURP-AS1, UACA, UAP1, UBA1, UBA52, UBA6-DT, UBAC1, UBAC2, UBAC2-AS1, UBALD1, UBALD2, UBAP1, UBAP2, UBAP2L, UBASH3A,
UBB, UBC, UBE2A, UBE2D2, UBE2D3, UBE2E1, UBE2E2, UBE2E2-DT, UBE2E3, UBE2F, UBE2F-SCLY, UBE2G1, UBE2H, UBE2I, UBE2J1, UBE2J2, UBE2K, UBE2L3, UBE2M, UBE2N, UBE2O, UBE2Q1, UBE2S, UBE2T, UBE2V1,
UBE2V1P4, UBE2V2, UBE2W, UBE2Z, UBE3B, UBE3C, UBE4B, UBFD1, UBIAD1, UBL5, UBN1, UBOX5, UBP1, UBQLN1, UBQLN1-AS1, UBQLN4, UBR3, UBR5, UBR7, UBTD1, UBTF, UBXN10, UBXN11, UBXN2A, UBXN2B,
UBXN6, UCHL5, UCKL1, UFD1, UGCG, UGDH, UGDH-AS1, UGGT1, UGGT2, UGP2, UGT8, UHRF1, UIMC1, ULK1, ULK2, ULK3, ULK4, UNC119, UNC13B, UNC13D, UNC45A, UNC50, UNC5A, UNC5C, UNC5D,
UNC79, UNC80, UNC93B1, UNG, UNK, UNKL, UNKL-AS1, UPF1, UPF2, UPP1, UPP2, UQCC1, UQCC4, UQCC5, UQCC6, UQCR11, UQCRB, UQCRC1, URB1, URB2, URGCP, URGCP-MRPS24, URM1, UROD, UROS,
USE1, USF2, USF3, USP1, USP12, USP13, USP14, USP19, USP2, USP2-AS1, USP20, USP22, USP24, USP25, USP28, USP3, USP3-AS1, USP31, USP32, USP34, USP34-DT, USP35, USP36, USP39, USP4,
USP40, USP42, USP46, USP48, USP53, USP6NL, USP9X, USPL1, UTP11, UTP14A, UTP20, UTP23, UTP3, UTP6, UTRN, UVSSA, UXT, VAC14, VAMP2, VAMP3, VAMP4, VAMP8, VANGL1, VAPA, VAPB,
VARS1, VARS2, VASP, VAT1, VAV3, VCL, VCP, VCPIP1, VCPKMT, VDAC1P13, VDAC2, VDAC3, VDR, VEGFB, VEGFC, VEPH1, VEZF1, VEZT, VGF, VGLL4, VILL, VIPR1, VIRMA, VIRMA-DT, VKORC1L1,
VMA12, VMAC, VMP1, VPS11, VPS13A, VPS13B, VPS13B-DT, VPS13C, VPS13D, VPS16, VPS18, VPS26A, VPS26B, VPS26C, VPS28, VPS33A, VPS33B-DT, VPS35, VPS36, VPS37A, VPS37B, VPS37D, VPS39, VPS4A, VPS4B,
VPS51, VPS53, VPS54, VPS72, VPS8, VPS9D1, VPS9D1-AS1, VRK3, VRTN, VSIG10, VSIR, VSTM4, VTCN1, VWA1, VWA5A, VWA7, VXN, WAC, WAPL, WAPL-DT, WARS1, WARS2, WARS2-AS1, WASF1, WASF2,
WASF3, WASHC2A, WASHC2C, WASHC2FP, WASHC3, WASHC4, WASL, WASL-DT, WBP1, WBP11, WBP2, WDCP, WDFY1, WDFY3-AS2, WDPCP, WDR1, WDR13, WDR19, WDR20, WDR24, WDR25, WDR26, WDR27, WDR3, WDR37,
WDR43, WDR45, WDR45B, WDR47, WDR48, WDR49, WDR5, WDR59, WDR6, WDR62, WDR70, WDR73, WDR77, WDR81, WDR82, WDR83, WDR83OS, WDR89, WDR90, WDR91, WDR97, WDSUB1, WDTC1, WEE1, WEE2-AS1,
WFS1, WHRN, WIPI1, WIPI2, WIZ, WLS, WNK4, WNT10A, WNT11, WNT3, WNT5B, WRAP53, WRN, WRNIP1, WSB1, WSB2, WSCD2, WTAP, WTIP, WWC2, WWC2-AS1, WWC2-AS2, WWC3, WWP1, WWTR1,
WWTR1-AS1, XAB2, XBP1, XDH, XIAP, XKR5, XKR6, XPA, XPC, XPNPEP3, XPO1, XPO4, XPO5, XPO6, XPO7, XPOT, XPOTP1, XRCC2, XRCC3, XRCC4, XRCC5, XRN1, XRRA1, XXYLT1, YARS1,
YBX2, YBX3, YDJC, YEATS2, YES1, YIF1A, YIF1B, YIPF1, YIPF2, YIPF4, YIPF5, YJU2, YJU2B, YKT6, YME1L1, YOD1, YPEL2, YPEL3, YPEL3-DT, YPEL4, YPEL5, YRDC, YTHDC1, YTHDF1, YTHDF2,
YTHDF3, YWHAB, YWHAG, YWHAH, YWHAQ, YWHAZ, YY1, YY1AP1, Y_RNA, Z83851.1, Z93241.1, Z93930.2, Z94721.1, Z98752.4, ZBED11, ZBED3, ZBED3-AS1, ZBED4, ZBED5, ZBED5-AS1, ZBED6, ZBTB1, ZBTB11-AS1, ZBTB14, ZBTB17,
ZBTB18, ZBTB25, ZBTB26, ZBTB3, ZBTB35, ZBTB37, ZBTB38, ZBTB41, ZBTB45, ZBTB48, ZBTB5, ZBTB7B, ZBTB7C, ZBTB8A, ZBTB8B, ZC2HC1A, ZC3H12A, ZC3H12C, ZC3H14, ZC3H15, ZC3H18, ZC3H3, ZC3H4, ZC3H6, ZC3H7A,
ZCCHC12, ZCCHC14, ZCCHC17, ZCCHC2, ZCCHC24, ZCCHC4, ZCCHC8, ZCWPW1, ZCWPW2, ZDHHC12, ZDHHC14, ZDHHC17, ZDHHC18, ZDHHC2, ZDHHC20, ZDHHC24, ZDHHC3, ZDHHC5, ZDHHC8, ZEB2, ZEB2-AS1, ZER1, ZFAND1, ZFAND2A, ZFAND2A-DT,
ZFAND3, ZFAND3-DT, ZFAND4, ZFAND5, ZFAND6, ZFAS1, ZFAT, ZFHX2, ZFP1, ZFP36, ZFP36L1, ZFP36L2, ZFP41, ZFP64, ZFP69, ZFP82, ZFP90, ZFP91, ZFP91P1, ZFPL1, ZFPM1, ZFR, ZFTRAF1, ZFX-AS1, ZFYVE1,
ZFYVE16, ZFYVE21, ZGPAT, ZGRF1, ZHX1, ZHX1-C8orf76, ZHX3, ZIC1, ZKSCAN2, ZKSCAN2-DT, ZKSCAN3, ZKSCAN5, ZKSCAN7, ZMAT2, ZMIZ1, ZMIZ1-AS1, ZMIZ2, ZMYM2, ZMYM3, ZMYM5, ZMYND19, ZMYND8, ZNF10, ZNF101, ZNF106,
ZNF107, ZNF112, ZNF12, ZNF134, ZNF138, ZNF140, ZNF143, ZNF143-AS1, ZNF148, ZNF16, ZNF160, ZNF165, ZNF174, ZNF175, ZNF180, ZNF185, ZNF19, ZNF202, ZNF213, ZNF213-AS1, ZNF217, ZNF219, ZNF22-AS1, ZNF225, ZNF225-AS1,
ZNF226, ZNF236-DT, ZNF24, ZNF25, ZNF25-DT, ZNF250, ZNF251, ZNF252P, ZNF252P-AS1, ZNF256, ZNF260, ZNF263, ZNF268, ZNF271P, ZNF274, ZNF276, ZNF277, ZNF28, ZNF280A, ZNF280B, ZNF280D, ZNF281, ZNF283, ZNF286A, ZNF292,
ZNF296, ZNF302, ZNF316, ZNF318, ZNF322, ZNF324, ZNF324B, ZNF326, ZNF331, ZNF333, ZNF335, ZNF33B, ZNF34, ZNF341-AS1, ZNF343, ZNF346, ZNF347, ZNF350, ZNF354A, ZNF367, ZNF37A, ZNF37BP, ZNF384, ZNF385C, ZNF396,
ZNF398, ZNF408, ZNF410, ZNF414, ZNF416, ZNF419, ZNF425, ZNF428, ZNF431, ZNF433, ZNF433-AS1, ZNF438, ZNF440, ZNF441, ZNF442, ZNF443, ZNF444, ZNF446, ZNF451, ZNF460, ZNF460-AS1, ZNF461, ZNF462, ZNF468, ZNF473,
ZNF484, ZNF487, ZNF488, ZNF490, ZNF493, ZNF496, ZNF503, ZNF507, ZNF510, ZNF511, ZNF511-PRAP1, ZNF517, ZNF518A, ZNF524, ZNF525, ZNF527, ZNF532, ZNF536, ZNF540, ZNF542P, ZNF543, ZNF547, ZNF550, ZNF552, ZNF555,
ZNF558, ZNF559, ZNF559-ZNF177, ZNF561, ZNF561-AS1, ZNF563, ZNF566, ZNF566-AS1, ZNF567, ZNF569, ZNF57, ZNF570, ZNF571, ZNF576, ZNF580, ZNF581, ZNF584, ZNF585A, ZNF586, ZNF593, ZNF594, ZNF594-DT, ZNF596, ZNF600, ZNF605,
ZNF606, ZNF606-AS1, ZNF609, ZNF611, ZNF616, ZNF622, ZNF623, ZNF624, ZNF627, ZNF628, ZNF629, ZNF638, ZNF644, ZNF652, ZNF652-AS1, ZNF653, ZNF658, ZNF668, ZNF669, ZNF670, ZNF670-ZNF695, ZNF672, ZNF680, ZNF684, ZNF687,
ZNF687-AS1, ZNF689, ZNF692, ZNF692-DT, ZNF695, ZNF696, ZNF697, ZNF7, ZNF70, ZNF703, ZNF704, ZNF706, ZNF71, ZNF721, ZNF74, ZNF740, ZNF746, ZNF76, ZNF761, ZNF764, ZNF766, ZNF768, ZNF77, ZNF770, ZNF771,
ZNF774, ZNF775, ZNF778, ZNF778-DT, ZNF783, ZNF784, ZNF785, ZNF786, ZNF787, ZNF789, ZNF79, ZNF800, ZNF805, ZNF816, ZNF816-ZNF321P, ZNF818P, ZNF821, ZNF83, ZNF836, ZNF837, ZNF839, ZNF84, ZNF84-DT, ZNF845, ZNF860,
ZNF862, ZNF875, ZNF891, ZNF92, ZNFX1, ZNHIT2, ZNHIT3, ZNRF2, ZNRF3, ZPR1, ZRANB2-DT, ZRANB3, ZSCAN1, ZSCAN12, ZSCAN2, ZSCAN20, ZSCAN21, ZSCAN22, ZSCAN29, ZSCAN30, ZSCAN32, ZSCAN5A, ZSWIM1, ZSWIM3, ZSWIM4,
ZSWIM7, ZSWIM9, ZW10, ZWINT, ZXDC, ZYG11A, ZYG11B, ZYX, ZZEF1, ZZZ3
